# Lymphangioma

Organism: Homo sapiens
Source: Enrichr library GeDiPNet 2023
Set type: genes associated with a disease
Resource: http://gedipnet.bicnirrh.res.in/

Genes (9):
IDH1, PTH1R, ADAMTS3, COL18A1, AKT1, FAT4, PTEN, CCBE1, IDH2
